Organism: Mus musculus (genes given as human orthologs)
Source: Harmonizome dataset MPO Gene-Phenotype Associations
Set type: phenotype
Association: gene-phenotype associations from phenotyping studies of knockout mice
Measurement: association by various assays depending on phenotype

Genes (128):
ABL1, AIRE, AKAP13, APEX2, BCL11B, BCL2, BIRC6, BRAF, CASP9, CBX2, CBX4, CCNE1, CCR2, CCR4, CD247, CD28, CD99, CDK6, CDKN1A, CDKN2A, CFTR, CHI3L1, COMMD3-BMI1, COPS6, CORO1A,
CRLF2, CSF1, CTC1, CTSV, CX3CR1, CXCL10, DNMT3B, DTX1, EEF1E1, ESR1, ETS1, FAIM, FAS, FLG, FOXN1, FOXP3, FYN, HLA-DQA1, HR, IBTK, IFNG, IFNGR1, IKZF1, IL13, IL15RA,
IL2, IL21R, IL2RG, IL4, IL6ST, ING1, ITFG2, ITPKB, KIFAP3, KLF13, LAMA2, LAT, LCK, LCN2, LCP2, LIG1, MAP2K6, MDM2, MDM4, MTOR, NCOA3, NDRG1, NFATC2, NFE2L2, NFKB2,
NFKBID, NHEJ1, NR3C1, NTAN1, OPRM1, ORAI1, PERP, PNP, POLB, POLG, POMC, PRDM1, PRF1, PRKCQ, PRKDC, PTPN2, PTPN22, PTPN6, PTPRC, RNF128, RNF8, RORC, RUNX1, SETD7, SHARPIN,
SIGIRR, SIRT6, SLC40A1, SMAD3, ST14, STAT3, STEAP3, STUB1, TGFB1, TICAM1, TIMD4, TIPE2, TLR2, TLR7, TLX1, TMEM109, TNFRSF9, TNFSF14, TP53, TP73, TRAF2, TWSG1, TYK2, USP4, VDR,
WAS, WT1, ZAP70

Gene list: abnormal immune organ physiology
any functional anomaly of the organs of the immune system (Mammalian Phenotype Ontology, MP_0003762)
Link: http://www.informatics.jax.org/searches/Phat.cgi?id=MP:0003762
